Disease: autosomal recessive nonsyndromic deafness 104
Species: Homo sapiens
Database: Alliance of Genome Resources disease annotations
Description: An autosomal recessive nonsyndromic deafness that has material basis in mutation in the FAM65B gene on chromosome 6p22.
Identifier: DOID:0110465
Synonyms: autosomal recessive deafness 104; DEAFNESS, AUTOSOMAL RECESSIVE 104; DFNB104
Parent terms: is a autosomal recessive nonsyndromic deafness
Evidence codes: IAGP association of genotype and phenotype

Associated genes (1):
- RIPOR2 (RHO family interacting cell polarization regulator 2): implicated, IAGP
